# Endothelial Precursor cell:Peripheral Blood

Organism: Homo sapiens
Source: Enrichr library CellMarker Augmented 2021
Set type: marker genes of a cell type
Resource: http://biocc.hrbmu.edu.cn/CellMarker/

Genes (98):
CD93 CLDN5 ITGA9 FPR3 C1QC C1QA GJA4 BCL6B FGD5 CD34 ADGRF5 DYSF SOX17 STAB1 CYYR1 MYCT1 GPR34 MMRN2 CCL21 RAMP3 GIMAP6 MS4A4A C1QB NOTCH4 FOLR2
AQP1 SERPING1 GIMAP8 SHROOM4 ESAM GPIHBP1 MYH11 TIE1 FABP4 EDNRB GIMAP4 VWF RNASE1 TLR4 SELP CLEC1A GIMAP1 MMRN1 EMCN TEK IL33 CALCRL CD163 CCL14 LRRC32
SLCO2B1 ARHGEF15 KDR CLEC10A PLVAP RHOJ CLEC14A CDH5 FGL2 A2M GIMAP5 FCGR3A TDRD10 APLNR SIGLEC1 ECSCR PREX2 SCARF1 LDB2 ACKR1 LYVE1 PECAM1 ADGRL4 ADCY4 MPEG1
CMKLR1 GPR4 ROBO4 TMEM176A IRAK3 SHE F13A1 GGT5 MRC1 GIMAP7 HLA-DPB1 VSIG4 SELE TMEM176B MS4A6A FLT1 FHL5 ZNF366 ERG ACVRL1 PCDH12 CSF1R SPARCL1
